Pathway: superpathway of steroid hormone biosynthesis
Species: Homo sapiens
Database: HumanCyc, ConsensusPathDB

Genes (17):
HSD17B7, CYP17A1, CYP11B1, HSD17B11, CYP19A1, SRD5A2, CYP2A6, HSD17B4, CYP21A2, HSD17B1, HSD3B2, SRD5A1, AKR1C3, CYP11B2, CYP11A1, HSD3B1, HSD17B3
